Organism: Homo sapiens
Source: TransmiR v3, literature

Activated microRNAs (4):
- hsa-let-7g: feedback loop; PMID 22135361
- hsa-mir-4490: AGS;BGC-803, ChIP, Luciferase reporter assay; PMID 32857323
- hsa-mir-542: PMID 26272182
- hsa-mir-451: PMID 25937278

Transcription factor: POU2F1 (POU class 2 homeobox 1)
